GO term: regulation of protein ubiquitination
Species: Mus musculus
Database: Gene Ontology annotations
Description: Any process that modulates the frequency, rate or extent of the addition of ubiquitin groups to a protein.
Identifier: GO:0031396
Parent terms: is a regulation of protein modification by small protein conjugation or removal
Regulates: regulates protein ubiquitination
Child terms with annotated genes: negative regulation of protein ubiquitination (76); positive regulation of protein ubiquitination (109); regulation of protein autoubiquitination (5); regulation of protein monoubiquitination (7); regulation of protein polyubiquitination (35)
Aspect: biological process
Evidence codes: IDA direct assay; IEA electronic annotation; IGI genetic interaction; IMP mutant phenotype; ISO sequence orthology; ISS sequence or structural similarity

Genes annotated directly (19):
- Daxx (Fas death domain-associated protein): involved in, ISS; ISO
- Atg7 (autophagy related 7): acts upstream of or within, IMP (regulates protein ubiquitination) PMID:16625205
- Hsp90ab1 (heat shock protein 90 alpha (cytosolic), class B member 1): involved in, IEA
- Ubxn2a (UBX domain protein 2A): acts upstream of or within, IDA PMID:19474315
- Hspa1a (heat shock protein family A (Hsp70) member 1A): involved in, ISO
- Mapk9 (mitogen-activated protein kinase 9): involved in, ISO
- Hspa1b (heat shock protein family A (Hsp70) member 1B): involved in, ISO
- Dnajb2 (DnaJ heat shock protein family (Hsp40) member B2): involved in, ISS; IEA; ISO
- Hsp90aa1 (heat shock protein 90, alpha (cytosolic), class A member 1): involved in, IEA
- Nhlrc1 (NHL repeat containing 1): acts upstream of or within, IGI with Epm2a PMID:26976331
- Washc1 (WASH complex subunit 1): involved in, IDA PMID:23974797
- Herpud1 (homocysteine-inducible, endoplasmic reticulum stress-inducible, ubiquitin-like domain member 1): acts upstream of or within, IMP PMID:21600962
- Epm2a (epilepsy, progressive myoclonic epilepsy, type 2 gene alpha): acts upstream of or within, IGI with Nhlrc1 PMID:26976331
- Dcun1d1 (defective in cullin neddylation 1 domain containing 1): involved in, ISS; ISO
- Ubqln1 (ubiquilin 1): involved in, ISS; IEA; ISO
- Fbxo2 (F-box protein 2): acts upstream of or within, IDA PMID:15809437
- Siah2 (siah E3 ubiquitin protein ligase 2): involved in, ISO; IEA
- Nlrc3 (NLR family, CARD domain containing 3): acts upstream of or within, IDA PMID:22863753; IMP PMID:22863753
- Mtbp (MDM2 binding protein): involved in, IEA

Genes annotated directly: involved in, IEA; ISO (4):
Ctnnb1 Pink1 Prkn Tgfbr1

Further genes annotated to more specific terms (176):
Abl1, Adgrb1, Aimp2, Akt1, Amer1, Angpt1, Arrb1, Arrb2, Arrdc3, Arrdc4, Atg5, Axin1, Bag2, Bag5, Bcl10, Bex1, Bex2, Bex3, Bex4, Birc2, Birc3, Birc5, Birc7, Bmi1, Caml,
Cav1, Cblb, Cd300ld3, Cdc14b, Cdc20, Cdk1, Cdk5, Cdk5rap3, Cep63, Cep78, Chfr, Chp1, Commd1, Cry1, Cul3, Ddx3x, Derl1, Dnaja1, Dnaja3, Dtx3l, Dysf, Fam107a, Fanci, Fancm, Fbxo33,
Fbxo4, Fbxo5, Fbxw7, Fgfr3, Foxf2, Fyn, Fzr1, Gabarap, Gbp4, Gclc, Gnl3l, Gps2, Gsk3a, Gsk3b, Gtpbp4, Hamp, Hamp2, Hdac3, Hdac8, Hspa5, Hspbp1, Huwe1, Inava, Isg15, Ivns1abp,
Kctd10, Kdm1a, Klhl40, Laptm5, Lrrk2, Mad2l1, Mad2l2, Mapk15, Mapk8, Marchf7, Mastl, Minar1, Mta1, Mtor, Mycbp2, N4bp1, Ndfip1, Ndfip2, Ngf, Nmi, Nod2, Npm1, Nscme3l, Nsmce3, Nxn,
Ogt, Pabpn1l, Park7, Parp10, Paxip1, Pdcd6, Pef1, Peli1, Peli3, Per2, Phf23, Pinx1, Plaa, Ppia, Prickle1, Prkce, Prkcg, Prmt3, Psmd10, Ptpn22, Pttg1ip, Rasd2, Rassf1, Rassf5, Rbx1,
Rchy1, Ripk2, Rnf111, Rnf180, Rnf40, Rps2, Rps3, Sash1, Senp2, Septin4, Sh3rf2, Sirt7, Skp2, Sphk1, Spopl, Sprtn, Spry2, Spsb4, Sqstm1, Stk33, Stub1, Svbp, Tbc1d7, Tcf25, Ticam1,
Tm9sf5, Tnfaip3, Trib3, Trim44, Tsg101, Tspo, Tspyl5, Ttc36, U2af2, Ubb, Ube2d1, Ube2n, Ube2s, Ube2v1, Ube2v2, Ube3a, Ubxn1, Ufl1, Usp4, Usp44, Vps28, Wbp1l, Wdr48, Wfs1, Wnk1,
Xiap
